GO term: hydrolase activity, acting on carbon-nitrogen (but not peptide) bonds, in cyclic amidines
Species: Schizosaccharomyces pombe
Database: Gene Ontology annotations
Description: Catalysis of the hydrolysis of any non-peptide carbon-nitrogen bond in a cyclic amidine, a compound of the form R-C(=NH)-NH2.
Identifier: GO:0016814
Parent terms: is a hydrolase activity, acting on carbon-nitrogen (but not peptide) bonds
Child terms with annotated genes: adenine deaminase activity (2); adenosine deaminase activity (2); cytidine deaminase activity (1); cytosine deaminase activity (1); dCMP deaminase activity (1); diaminohydroxyphosphoribosylaminopyrimidine deaminase activity (1); guanine deaminase activity (1); cyclohydrolase activity (7); adenosine-phosphate deaminase activity (1)
Aspect: molecular function
Evidence codes: IEA electronic annotation

Genes annotated directly (3):
- dcd1 (deoxycytidylate deaminase): enables, IEA
- hhy1 (hydrolase): enables, IEA
- SPOM_SPCC965.14C (cytosine deaminase): enables, IEA

Further genes annotated to more specific terms (15):
ada1, ade10, ade9, cdd1, dea2, fol2, gud1, his7, rib1, rib2, SPOM_SPBC1683.02, tad1, tad2, thf1, urg1
